PMC10359638-gkad401.pdf-8-AHDC1 AHDC1
Homo sapiens, Enrichr library Rummagene transcription factors

Study: PMC10359638
Set type: gene sets mined from supplementary tables of open-access papers
Resource: https://rummagene.com/

Genes (11):
DHX34, DIS3, HDAC2, HIC2, KAT7, KDM1A, KDM3B, KDM5C, MTA2, PATZ1, ZBTB21
